Organism: Homo sapiens
Source: miEAA, GO Annotations indirect mature

microRNAs (1):
- hsa-miR-26b-5p

microRNA set: negative regulation of endothelial cell chemotaxis to fibroblast growth factor (GO:2000545)
